Gene set: FRS-mediated FGFR2 signaling
Species: Homo sapiens
Database: Harmonizome dataset Reactome Pathways 2024
Link: https://reactome.org/PathwayBrowser/#/R-HSA-5654700
Set type: pathway
Association: protein-pathway associations from curated pathways
Measurement: association by literature curation

Genes (25):
FGF3, GRB2, FRS2, FGF23, FGF2, FGF17, FGF6, FGF20, FGF7, FGF18, PTPN11, FGF16, SOS1, FGF4, FGF9, FGF10, NRAS, FGF5, FGF1, FGFR2, HRAS, FGF22, FGF8, KRAS, FRS3
